Set: ALG1
Organism: Homo sapiens
Source: Harmonizome dataset Hub Proteins Protein-Protein Interactions
Set type: hub protein
Association: protein-hub protein associations from aggregated protein-protein interaction data
Measurement: association by data aggregation
ALG1, chitobiosyldiphosphodolichol beta-mannosyltransferase. The enzyme encoded by this gene catalyzes the first mannosylation step in the biosynthesis of lipid-linked oligosaccharides. This gene is mutated in congenital disorder of glycosylation type Ik. [provided by RefSeq, Dec 2008] (NCBI Entrez Gene Database, 56052)
Link: http://www.ncbi.nlm.nih.gov/gene/56052

Genes (75):
RAD18 TAF4 COQ2 SRP72 LAP3 CTR9 EIF2AK4 AURKA TFIP11 NAA25 ACOT7 RBM14 NPC2 TSEN15 DES ORM2 ELP2 IDH1 PLEC MRPL49 EAF1 ATP6V1E1 RIMS4 VPS4A PALS2
ORC4 MRPS35 SLC12A2 TIMM50 ACE2 SELENOK ANK1 COX4I1 BUB1 HSPD1 MUC1 SAP30 NAP1L3 AFG3L1P RABIF FBP1 CLPB HEXIM1 ZCCHC7 PPT2 RAD17 VTA1 LCMT2 SSPN ALG1
HNRNPK SNAP25 ZHX2 SDHAF3 COX14 LSM5 EXOC3 NCBP2 TRIM21 CDC23 ALG9 CNOT3 TIMM13 MRPL10 RAD52 MED7 COPG2IT1 PRM3 RFC4 SDSL AFG2A SNRNP70 SMN1 SSTR2 ATG13
